Organism: Homo sapiens
Source: miEAA, GO Annotations indirect mature

microRNAs (143):
hsa-let-7a-5p, hsa-let-7b-5p, hsa-let-7c-5p, hsa-let-7d-5p, hsa-let-7e-5p, hsa-let-7f-5p, hsa-let-7g-5p, hsa-let-7i-5p, hsa-miR-100-5p, hsa-miR-105-5p, hsa-miR-106a-5p, hsa-miR-106b-5p, hsa-miR-10b-5p, hsa-miR-124-3p, hsa-miR-125a-5p, hsa-miR-125b-5p, hsa-miR-126-3p, hsa-miR-130a-3p, hsa-miR-133b, hsa-miR-138-5p, hsa-miR-143-3p, hsa-miR-146b-3p, hsa-miR-149-3p, hsa-miR-155-5p, hsa-miR-17-5p,
hsa-miR-184, hsa-miR-185-3p, hsa-miR-185-5p, hsa-miR-188-5p, hsa-miR-1909-3p, hsa-miR-192-3p, hsa-miR-192-5p, hsa-miR-193b-3p, hsa-miR-196b-5p, hsa-miR-197-3p, hsa-miR-199a-3p, hsa-miR-19a-3p, hsa-miR-206, hsa-miR-20a-5p, hsa-miR-20b-5p, hsa-miR-22-3p, hsa-miR-24-3p, hsa-miR-26b-5p, hsa-miR-27a-5p, hsa-miR-29b-3p, hsa-miR-302a-3p, hsa-miR-302b-3p, hsa-miR-302c-3p, hsa-miR-302d-3p, hsa-miR-3122,
hsa-miR-3125, hsa-miR-3153, hsa-miR-3179, hsa-miR-3191-5p, hsa-miR-3202, hsa-miR-326, hsa-miR-330-5p, hsa-miR-340-5p, hsa-miR-346, hsa-miR-34a-5p, hsa-miR-363-5p, hsa-miR-365a-3p, hsa-miR-365b-3p, hsa-miR-3689d, hsa-miR-374b-5p, hsa-miR-378a-3p, hsa-miR-378b, hsa-miR-378c, hsa-miR-378d, hsa-miR-378e, hsa-miR-378f, hsa-miR-378h, hsa-miR-378i, hsa-miR-382-3p, hsa-miR-3916,
hsa-miR-3927-3p, hsa-miR-409-3p, hsa-miR-422a, hsa-miR-4436a, hsa-miR-4451, hsa-miR-4458, hsa-miR-4500, hsa-miR-451a, hsa-miR-4533, hsa-miR-4638-3p, hsa-miR-4640-5p, hsa-miR-4677-3p, hsa-miR-4689, hsa-miR-4716-3p, hsa-miR-4726-5p, hsa-miR-4742-3p, hsa-miR-4747-5p, hsa-miR-4757-3p, hsa-miR-4770, hsa-miR-488-3p, hsa-miR-494-3p, hsa-miR-495-3p, hsa-miR-496, hsa-miR-5000-3p, hsa-miR-518c-5p,
hsa-miR-5196-5p, hsa-miR-519a-3p, hsa-miR-519b-3p, hsa-miR-519c-3p, hsa-miR-519d-3p, hsa-miR-526b-3p, hsa-miR-542-3p, hsa-miR-5681a, hsa-miR-6079, hsa-miR-6088, hsa-miR-6132, hsa-miR-625-3p, hsa-miR-625-5p, hsa-miR-637, hsa-miR-6503-3p, hsa-miR-654-3p, hsa-miR-6722-3p, hsa-miR-6730-5p, hsa-miR-6733-5p, hsa-miR-6739-5p, hsa-miR-6745, hsa-miR-6758-5p, hsa-miR-6764-3p, hsa-miR-6794-5p, hsa-miR-6817-3p,
hsa-miR-6824-3p, hsa-miR-6831-5p, hsa-miR-6832-5p, hsa-miR-6836-5p, hsa-miR-6851-5p, hsa-miR-6856-5p, hsa-miR-6859-5p, hsa-miR-6866-3p, hsa-miR-6873-3p, hsa-miR-6880-5p, hsa-miR-6895-5p, hsa-miR-708-5p, hsa-miR-7110-3p, hsa-miR-7847-3p, hsa-miR-8485, hsa-miR-93-5p, hsa-miR-98-5p, hsa-miR-99a-5p

microRNA set: interleukin-18-mediated signaling pathway (GO:0035655)
